Organism: Homo sapiens
Source: miEAA, NPInter mature

microRNAs (8):
hsa-miR-129-5p, hsa-miR-145-3p, hsa-miR-212-5p, hsa-miR-423-5p, hsa-miR-450a-1-3p, hsa-miR-485-3p, hsa-miR-5195-3p, hsa-miR-6884-5p

microRNA set: AC093818.1
